Organism: Homo sapiens
Source: DISEASES (Jensen lab), experiments channel; confidence from 1 to 5

Genes annotated directly: confidence 2, TIGA (9):
SLURP1 JRK SLURP2 PSCA THEM6 LYNX1 LYPD2 ARC LY6K

Term: atrophic gastritis
GASTRITIS with atrophy of the GASTRIC MUCOSA, the GASTRIC PARIETAL CELLS, and the mucosal glands leading to ACHLORHYDRIA. Atrophic gastritis usually progresses from chronic gastritis.
Identifier: DOID:8929
Synonyms: gastric atrophy
Parent terms: is a gastritis
